Organism: Sus scrofa
Source: Gene Ontology annotations
Aspect: biological process
Further genes annotated only to more specific terms: 726
Evidence codes: IBA biological aspect of ancestor; IDA direct assay; IEA electronic annotation; IMP mutant phenotype; ISS sequence or structural similarity

Genes annotated directly (9):
- MEF2C (myocyte enhancer factor 2C): involved in, ISS
- SAA2 (serum amyloid A-2 protein): involved in, IDA (occurs in adipocyte; has input UniProtKB:I3L7T9) PMID:21701568
- PPARG (peroxisome proliferator activated receptor gamma): involved in, IMP (has input UniProtKB:K9J4V5; has input APOA1) PMID:16530456; IEA
- PARP9 (poly(ADP-ribose) polymerase family member 9): involved in, IBA; IEA
- POU5F1 (POU class 5 homeobox 1): involved in, IEA; ISS
- GPER1 (G protein-coupled estrogen receptor 1): involved in, IMP (has input CCNB1) PMID:23840305; IEA
- CCL3L1 (chemokine (C-C motif) ligand 3-like 1): involved in, ISS
- PARP14 (poly(ADP-ribose) polymerase family member 14): involved in, IBA; IEA
- FOXO1 (forkhead box O1): involved in, IMP (has input CLDN5; occurs in endothelial cell of vascular tree) PMID:24280217

Genes annotated directly: involved in, IEA (106):
- ACE (angiotensin I converting enzyme)
- APLN (apelin)
- APOE (apolipoprotein E)
- APP (amyloid beta precursor protein)
- ATOH8 (atonal bHLH transcription factor 8)
- ATP2B4 (ATPase plasma membrane Ca2+ transporting 4)
- BMP2 (bone morphogenetic protein 2)
- CCR1 (C-C motif chemokine receptor 1)
- CD28 (CD28 molecule)
- CD34 (CD34 molecule)
- CD3E (CD3 epsilon subunit of T-cell receptor complex)
- CILP (cartilage intermediate layer protein)
- CPNE1 (copine 1)
- CREB3L1 (cAMP responsive element binding protein 3 like 1)
- CRKL (CRK like proto-oncogene, adaptor protein)
- CTNNB1 (catenin beta 1)
- DAXX (death domain associated protein)
- DDRGK1 (DDRGK domain containing 1)
- DGKQ (diacylglycerol kinase theta)
- DICER1 (dicer 1, ribonuclease III)
- DLL4 (delta like canonical Notch ligand 4)
- DNMT1 (DNA methyltransferase 1)
- EDN1 (endothelin 1)
- EMILIN1 (elastin microfibril interfacer 1)
- ENG (endoglin)
- ERP29 (endoplasmic reticulum protein 29)
- ESR1 (estrogen receptor 1)
- FBXW7 (F-box and WD repeat domain containing 7)
- FERMT1 (FERM domain containing kindlin 1)
- FGF19 (fibroblast growth factor 19)
- FLOT2 (flotillin 2)
- FYN (FYN proto-oncogene, Src family tyrosine kinase)
- GATA4 (GATA binding protein 4)
- GATA5 (GATA binding protein 5)
- HAND2 (heart and neural crest derivatives expressed 2)
- HAVCR2 (hepatitis A virus cellular receptor 2)
- HEY2 (hes related family bHLH transcription factor with YRPW motif 2)
- HIF1A (hypoxia inducible factor 1 subunit alpha)
- HINFP (histone H4 transcription factor)
- HNRNPK (heterogeneous nuclear ribonucleoprotein K)
- IFNG (interferon gamma)
- KDM4A (lysine demethylase 4A)
- KDR (kinase insert domain receptor)
- LRP3 (LDL receptor related protein 3)
- MECP2 (methyl-CpG binding protein 2)
- MIF (macrophage migration inhibitory factor)
- MIR320 (microRNA mir-320)
- MIR370 (microRNA mir-370)
- MORC1 (MORC family CW-type zinc finger 1)
- MSR1 (macrophage scavenger receptor 1)
- MYCN (MYCN proto-oncogene, bHLH transcription factor)
- NFKB1 (nuclear factor kappa B subunit 1)
- NKX3-1 (NK3 homeobox 1)
- NOCT (nocturnin)
- NOS2 (nitric oxide synthase 2)
- NOTCH1 (notch receptor 1)
- NR0B2 (nuclear receptor subfamily 0 group B member 2)
- OPRD1 (opioid receptor delta 1)
- OVOL2 (ovo like zinc finger 2)
- PAWR (pro-apoptotic WT1 regulator)
- PC (pyruvate carboxylase)
- PDCD10 (programmed cell death 10)
- PDGFB (platelet derived growth factor subunit B)
- PGR (progesterone receptor)
- PINK1 (PTEN induced kinase 1)
- PLA2G3 (phospholipase A2 group III)
- PLAG1 (PLAG1 zinc finger)
- PML (PML nuclear body scaffold)
- POU3F2 (POU class 3 homeobox 2)
- POU4F1 (POU class 4 homeobox 1)
- PRKAA1 (protein kinase AMP-activated catalytic subunit alpha 1)
- PRKAA2 (protein kinase AMP-activated catalytic subunit alpha 2)
- PSEN1 (presenilin 1)
- PTBP1 (polypyrimidine tract binding protein 1)
- PTH (parathyroid hormone)
- PTPN22 (protein tyrosine phosphatase non-receptor type 22)
- PTRH2 (peptidyl-tRNA hydrolase 2)
- RACK1 (receptor for activated C kinase 1)
- RCOR1 (REST corepressor 1)
- REL (REL proto-oncogene, NF-kB subunit)
- RIDA (reactive intermediate imine deaminase A homolog)
- SAMD7 (sterile alpha motif domain containing 7)
- SFMBT2 (Scm like with four mbt domains 2)
- SFRP1 (secreted frizzled related protein 1)
- SFRP2 (secreted frizzled related protein 2)
- SHH (sonic hedgehog signaling molecule)
- SMAD2 (SMAD family member 2)
- SMCR8 (SMCR8-C9orf72 complex subunit)
- STC2 (stanniocalcin 2)
- STOX1 (storkhead box 1)
- TARDBP (TAR DNA binding protein)
- TBK1 (TANK binding kinase 1)
- TFAP4 (transcription factor AP-4)
- TLE5 (TLE family member 5, transcriptional modulator)
- TNF (tumor necrosis factor)
- TP53INP1 (tumor protein p53 inducible nuclear protein 1)
- TRIM6 (tripartite motif containing 6)
- TTBK1 (tau tubulin kinase 1)
- VEGFA (vascular endothelial growth factor A)
- YAP1 (Yes1 associated transcriptional regulator)
- ZFP36L1 (ZFP36 ring finger protein like 1)
- ZFP36L2 (ZFP36 ring finger protein like 2)
- ZNF148 (zinc finger protein 148)
- ZNF281 (zinc finger protein 281)
- ZNF410 (zinc finger protein 410)
- ZNF503 (zinc finger protein 503)

Genes annotated directly: involved in, IBA (6):
A0A287A1E6 DDX3X LOC100510975 PARP15 SETDB1 SETDB2

Genes annotated directly: involved in, ISS; IEA (4):
HMGB2, ID2, SOX11, TGFB1

Complexes and other annotated entities (9):
- sRNA (ENSSSCG00070011617.1): involved in, IEA
- sRNA (ENSSSCG00070011612.1): involved in, IEA
- lncRNA (ENSSSCG00070011601.1): involved in, IEA
- sRNA (ENSSSCG00070011621.1): involved in, IEA
- sRNA (ENSSSCG00070011608.1): involved in, IEA
- sRNA (ENSSSCG00070011605.1): involved in, IEA
- sRNA (ENSSSCG00070011626.1): involved in, IEA
- lncRNA (ENSSSCG00060068706.1): involved in, IEA
- sRNA (ENSSSCG00070002719.1): involved in, IEA

GO term: negative regulation of gene expression
Any process that decreases the frequency, rate or extent of gene expression. Gene expression is the process in which a gene's coding sequence is converted into a mature gene product (protein or RNA).
Identifier: GO:0010629
Parent terms: is a regulation of gene expression; is a negative regulation of macromolecule biosynthetic process
Regulates: negatively regulates gene expression
Child terms with annotated genes: negative regulation of cytokine production (140); negative regulation of production of molecular mediator of immune response (16); mRNA catabolic process (98); transposable element silencing (23); post-transcriptional gene silencing (265); negative regulation of translation (80); regulatory ncRNA-mediated gene silencing (309); negative regulation of RNA splicing (16); negative regulation of gene expression, epigenetic (121); mRNA destabilization (56); negative regulation of protein maturation (9); negative regulation of miRNA processing (2); negative regulation of rRNA processing (1); negative regulation of tRNA processing (1)
